# monounsaturated fatty acid biosynthetic process

Organism: Xenopus tropicalis
Source: Gene Ontology annotations
Aspect: biological process
Evidence codes: IBA biological aspect of ancestor

The chemical reactions and pathways resulting in the formation of monounsaturated fatty acid.

Genes annotated directly (1):
- scd (stearoyl-CoA desaturase (delta-9-desaturase)): involved in, IBA

Identifier: GO:1903966
Synonyms: monounsaturated fatty acid anabolism; monounsaturated fatty acid biosynthesis; monounsaturated fatty acid formation; monounsaturated fatty acid synthesis
Parent terms: is a fatty acid biosynthetic process
